Organism: Mus musculus
Source: miEAA, TransmiR Transcription factors precursor

microRNAs (7):
mmu-mir-101c, mmu-mir-29a, mmu-mir-29b-1, mmu-mir-29b-2, mmu-mir-29c, mmu-mir-3075, mmu-mir-671

microRNA set: Nfe2l2
